Set: IGR37
Species: Homo sapiens
Database: Harmonizome dataset CCLE Cell Line Gene Expression Profiles
Set type: cell line
Association: gene-cell line associations by differential expression of gene across cell lines
Measurement: gene expression by microarray

High expression (483):
LOC340357, MCF2, VPS18, OCA2, TSPAN10, MFSD12, LOC100506860, PATL1, ITPKB, DEXI, GPR3, HADHB, SMPD2, UQCC5, ARPIN, TTYH2, ANGPTL2, MAD1L1, AGAP3, LURAP1, UNC45A, GSTO1, MAPK8IP2, ST6GALNAC3, CFAP61,
SLC45A2, ATP6V0C, ACOT7, SPART-AS1, BIN3, ATP6V0D1, UAP1L1, TTYH3, ATP6V1F, HLA-F-AS1, OR2C3, PKNOX2, MRPL37, RTN4R, WIPI1, TEX41, PHACTR1, TRIM63, PDE3A, TOLLIP, BCAN, WBP11, BIRC7, IGSF8, SLC38A7,
ASAH1, HR, CAPG, ZNF689, MCOLN1, ST7, UQCRC1, NAPA, NUP93, UBAP1L, KIF17, CCDC140, PAEP, CYGB, NR4A3, CCL18, POMGNT1, SLC19A2, CLCN7, SLC31A1, MYO9B, STPG3, TANGO2, ATP6V0D2, TNFRSF14,
OR7A5, AMDHD2, SEMA6A, RAB7A, BAIAP2L2, ZNF526, IFNA1, KCNAB2, SOX10, LOC285000, PARVB, CYSLTR2, DIRAS1, LZTS1, CHCHD3, MLX, TYRP1, CABLES1, CSMD1, APOLD1, TBC1D16, TUBB4A, TAF6, MRPS11, COX5A,
COMMD4, SIRPA, HMG20B, TRIM62, GPR137B, TFPT, SLC13A3, ST8SIA2, SLC5A4, SPANXA2-OT1, GAPDHS, SPACA3, ITGA7, GYPC, KHSRP, ELK1, MLANA, VPS26C, TANGO6, HADHA, RENBP, RPUSD1, RRP9, SNX17, TYRO3,
ARHGDIA, GET3, SLC1A4, ATP6V1B2, EN2, VPS33B, COPS7A, BEST1, TMEM138, OTUD7A, TUBGCP4, FAHD2A, CTLA4, DNASE2B, DCT, ABCB5, IGSF11, TAFA5, MTFMT, LMF2, RPP25, C19orf12, PARD6G, SLC6A17, SDHB,
RTF2, RAB38, VAT1, ATP6V1G1, FASTK, SLC27A3, TMEM272, CNOT9, SKIC8, SCAMP2, MAP2K2, GMPPB, CRTC3, DRG1, PACSIN2, CLPTM1, RANBP10, OSTM1, CHCHD6, LINC00589, FTCDNL1, UBXN11, RAB32, DSTYK, PGAP6,
TDRD7, LINC00473, NAV2, DHX30, TSR3, GTF2F1, ITGA9, PRUNE2, SLC4A2, RHOQ, SNX8, ATP6V1C1, ATP6V0A1, SH3PXD2B, TDRD3, FGD1, GFOD1, TMEM214, COPS8, CDK5R1, CHL1-AS2, DUSP3, C22orf42, IQCE, SLC16A6,
RPS6KA2, TRPM1, H1-9P, BRI3, CA14, MITF, OLFM1, EDNRB, HS1BP3, SIRT2, FYCO1, SAMM50, ABCD1, BCL2L13, ANKRD54, MICAL1, CACTIN, CLN6, ZNF777, ICMT, IL17D, PEPD, TEX261, CTNNB1, GLA,
ATOX1, NDUFV3, PDE4B, MAPK4, GMPR, PMEL, TMX2, FOXM1, ZNF597, NQO2, NDUFA11, IDH3A, TESK2, TRPV2, GABRA5, AUP1, MCF2L, TTC39A, MPV17, LINS1, ZFYVE16, CD83, LRIT1, LINC00520, CDK2,
FOSL2, BTG3, CTSK, LOC100505498, ESS2, FAM178B, HEXA, PSEN2, DET1, ADCY8, WBP2, GJB1, ASB4, VAC14, TYR, DIPK1C, LOC100505564, SDC3, ATP10A, PAX3, NAB2, SNCB, PID1, BACE2, LOC90784,
SRM, SLC39A6, SF3B4, PSME3, UCK1, DPH3P1, UBE2M, FZD9, SEC22C, M6PR, LINC00518, PLSCR1, RAB27A, ANKRD9, RUSF1, ACSBG1, PDZRN3, MC1R, MPP2, SLC25A13, GPR19, RAD23A, TBC1D20, PDXP, PRICKLE3,
MAD2L1BP, QPCTL, PCBP1, SPATS1, FOXRED2, MRPS2, POU3F1, MAGEC2, FZR1, TMCC2, FAAP20, MMP8, FAM167B, CTSD, TRIM32, RNLS, BAAT, DGCR5, ABHD6, LELP1, BBS5, PTPN9, PKMYT1, SDCBP, GLMP,
DONSON, TRMT2A, POLR3D, SFT2D2, ENTHD1, PRAME, GOLGA7B, CNP, PSMG1, IGSF3, GYS1, TMEM198, TIMM50, SH3BP5, QPCT, CD276, VPS4A, GJA3, BOLA3, LRGUK, SLC39A12, GATAD2A, MORN2, CYP27A1, GALNT2,
SS18L1, CPEB2, NDUFAF3, CHCHD10, ECM1, RUNX3, GPI, ERF, PIR, PLA1A, ACP5, ADPRH, MAP3K11, EMILIN2, TSLIG3A, PLEKHM2, GORASP1, LRRC4B, TEX264, LIPE, SPR, PBK, FCMR, PSMD8, TKT,
SAE1, POLE4, SPNS1, IPO13, ELP2, UBE3C, HMOX2, PLXNB3, SMIM29, POMP, LONRF3, AVPI1, RHOBTB2, PIGP, ANKRD39, SLC35F6, PIGQ, SPATA32, TBC1D7, B3GAT1, CAMK1G, CPA2, XAB2, LOC645188, ATAD3A,
CD68, NOC2L, BRSK2, SEPTIN9, DPP7, MDH1, TUBB2A, SH3GL1, MBP, GPNMB, CAPN3, TOM1, PLOD3, MOCOS, IP6K3, RAP1GAP, ATP6V1H, USF2, SNCA, LGI3, KCTD7, COPA, SMYD5, SNAPC2, RINT1,
IP6K1, CYB561A3, MYO5A, STX7, MRPL46, LONP1, SCARA5, LONRF1, MGAT5B, MYLK3, ABHD14B, DRC5, FMN1, NAGLU, EPS15L1, POU3F3, TMEM201, CYTH3, SCRN3, ADISSP, HJURP, TCTA, CLDN14, NCK2, SLC38A10,
PPP6R1, BAP1, RRP1, GYG2, HPS4, RAB5C, LINGO1, CATSPERT, PSRC1, TMEM222, SELENON, THEMIS2, ZNF280A, CPN1, PLAAT1, ADAM3A, TFAP2A, MRPL12, FBXO7, LRMDA, ROPN1, S100A1, CENPB, KXD1, PDK2,
TRPC7, USP36, MUL1, BLOC1S3, DPP9, SLC43A3, TSLIG2, TRIM51

Low expression (305):
PPP1R12A, VEZT, ARID4A, CNOT2, SCLT1, CCDC186, RBM25, DCST2, IL17A, RSRC2, LARP7, KAT6B, NOXRED1, C4orf33, CCN6, SCAF11, SREK1, CD2AP, EIF5B, GOLGB1, AKAP9, CNBD1, ZNF33A, TMEM178A, PLCH2,
JMJD1C, TRAPPC6B, CEP290, DHCR7, SLC38A2, FKBP11, SIDT2, NIPBL, KTN1, TPR, PEG3-AS1, SLC9A7, LVRN, SARNP, SPATA18, PHF3, DNAI7, PPIG, KERA, DDX50, ZBED6, UBA6, KLRC4, CLTCL1, LOC100130111,
POU4F2, ZFC3H1, ISCU, G2E3, TMEM242, FBXW7, FRYL, ARID4B, ROCK1, ATRX, BCLAF3, SMIM20, TAOK1, CCAR1, CALB1, RPS24, TBL1X, NCOR1, RSF1, FAM193A, BDP1, LOC100506172, ZNF292, SLC34A2, USP15,
DNAJC4, STAP1, LOC285627, LEMD3, GRIA2, SPEM2, TSPYL1, TRBV7-3, HJV, C6orf58, GUSBP1, ARG2, CH25H, CCDC158, ARL11, CLEC4D, MIA2, KLHDC2, SLC9A3-OT1, COL11A1, MLH3, MYRIP, TRIP11, PNPLA1, PRORSD1P,
RPAP3, LINC01549, ZIM3, KIF5B, ATAD3C, ZNF37A, MKI67, IL5RA, PARP12, KANSL2, HECTD4, CEP83, NUCKS1, ST8SIA5, PCNX1, MED13L, SLC22A3, SIRT4, RBBP6, NEMF, AKR1D1, LOC100507557, CENPE, PRKAB1, CCNB1IP1,
LOC400692, ZDHHC15, BTBD16, CAMK2G, UPF2, CYP2C8, VENTXP1, HECTD1, CTC1, FLJ32955, MDM2, FCGRT, GPR75, IFNA5, ITGA2B, MXD4, LINC00525, RAB42, BOD1L1, ZCRB1, KRT36, CREG2, RLN3, FGF19, CCDC150,
SMC3, ADAMTS14, SNHG5, PRRC2C, FREM3, SLK, PAK5, PDX1, POU5F2, NCOA3, FAM47B, CCNY, CYP4X1, THAP2, MUC12, KMT5B, NACA4P, FRY-AS1, BTBD7, BLTP3B, TMPRSS3, PCP2, FOXG1, ANAPC4, AVIL,
LNX1, VCPKMT, CAND1, TRIAP1, KIAA0586, ATP2B1, SLC5A3, RFC1, MTHFD2L, LUC7L3, DDAH2, ZC3H12D, KRT15, FAS-AS1, SLC18A2, RTN1, TLR9, ADRB1, TUT7, EAPP, TFCP2, AACSP1, OR2B2, LOC441179, FRA10AC1,
OR2H1, PHF12, NXPH1, PRDM4, MAP4K5, AP4S1, TCP11L2, RAD50, NT5C2, PNN, PSEN1, ASB1, FBXO34, VGLL3, PLXNA3, FAM107A, PEG3, AMELY, IFT20, GLG1, SREBF1, PDE2A, NFYB, BAZ1A, RALGAPA1,
RESF1, SLTM, SGMS1, NAA30, SLCO1B1, MDN1, SPATA9, SLC38A1, KCTD16, ARRDC3, NUFIP2, ZNF84, FAM163A, BRAP, ANKRD12, ANXA7, SGSM2, LINC00313, BLTP2, ELF2, ZMAT1, GOLGA5, PCDHGB5, ARID2, MMRN2,
SNHG32, MCU, HAPLN1, PNISR, SLC10A4, RRH, SUDS3, TMEM41B, COL9A1, WTAP, LINC02880, ST6GALNAC5, DEPTOR, PGRMC2, OSTM1-AS1, TSFM, CEP162, ZRANB3, ATXN3, MEAK7, TRPC4, GDPD3, STIM2, FBXO21, BLTP1,
ZFP1, SOFU1, KCNK17, BTNL9, BEST4, ALKAL2, LOC100506498, EBAG9, TRIM50, OR4D1, CNTNAP4, SLIT2-IT1, NCOA7, RPL32P3, IGFN1, LDHD, EFCAB5, LOC285889, PAWR, MAB21L2, ADAD2, TMEM176B, LGSN, LINC00290, ERBB4,
PHKG1, SLC51B, KCTD10, CPO, CCDC125
